Relations of Homo sapiens PPP1R12A in MSigDB transcription factor motif sets, through Pathway Commons

PPP1R12A has its expression controlled by CDX2; EGR4; ETS2; FOXC1; FOXF2; GATA3; LEF1; MAZ; NRF1; PAX2; SP1; SRF; TFCP2; TP53.